# ATG4AP1

Organism: Homo sapiens
Source: miEAA, NPInter mature

microRNAs (3):
- hsa-miR-33b-3p
- hsa-miR-455-3p
- hsa-miR-33a-3p
